Organism: Homo sapiens
Source: Gene Ontology annotations
Aspect: molecular function
Evidence codes: IDA direct assay

Genes annotated directly (1):
- GAL (galanin and GMAP prepropeptide): enables, IDA PMID:24517231

GO term: type 1 galanin receptor binding
Binding to a type 1 galanin receptor.
Identifier: GO:0031764
Parent terms: is a galanin receptor binding
